# PMC5798892-41421 2017 3 MOESM8 ESM.xlsx-up-regulated-Supplementary Table S3 Up- And Downregulated Genes In ATF6- - hMSCs Compared To ATF6 hMSCs Late Passage

Organism: Homo sapiens
Source: Enrichr library Rummagene signatures
Set type: gene sets mined from supplementary tables of open-access papers
Resource: https://rummagene.com/

Labelled up (155):
ABI3BP, ADAMTS1, ADAMTSL1, AHNAK2, AK4, AK4P3, ANGPTL4, ANPEP, AOX1, ARHGDIB, BCL2A1, BEX1, BEX2, BNIP3, CA12, CCDC167, CCND1, CD274, CDA, CDCP1, CFAP251, CHCHD10, CHCHD2, CHCHD2P9, CKB,
CNIH3, CPED1, CRADD, DCBLD2, DSG2, DSP, EDN1, ENC1, ENO2, ENPP1, F3, FAM162A, FGF11, FOSL1, G0S2, GALNT15, GBE1, GCNT2, GDF15, GDNF, GGH, GJA5, GNGT2, GRAMD1B, GRPR,
H4C1, H4C11, H4C12, H4C13, H4C14, H4C15, H4C16, H4C2, H4C3, H4C4, H4C5, H4C6, H4C8, H4C9, HAS2, HBEGF, HDAC9, HHIP, HIVEP3, HMGA2, HTATIP2, IL11, IL1B, ITGA3, ITGA6,
KCNG1, KCNN4, KISS1, KRT19, KRT33A, KRTAP1-1, KRTAP1-3, KRTAP1-4, KRTAP1-5, LAMC2, LPXN, MACIR, MAGEB6, MAGEB6B, MICAL2, MMP1, MOK, MYPN, NEFM, NKX6-1, OCIAD2, ODC1, OSR1, OXTR, PCOLCE2,
PDK1, PFKFB4, PGK1, PLPP2, PLPP4, PLXNB3, PODXL, POLR3G, POU2F2, PPFIA4, PPP1R3C, PRKCH, PRPS1, PTGS2, PTPRR, RAB32, RAC2, RAD18, RAP1GAP2, RAPH1, RELN, RGMB, RGS4, ROBO4, RRAD,
SEMA7A, SERPINA9, SERPINB2, SERPINB7, SERPINE1, SH3RF2, SLCO3A1, SMTN, SMURF2, SP140, SP140L, STC1, STEAP1, STEAP1B, SUGCT, TAGLN2, TMEM40, TRH, TRIM58, TROAP, TSPAN13, TUBA4A, UBASH3B, ULBP1, ULBP2,
ULBP3, VLDLR, WNK4, WNT5B, WWC1

Study: PMC5798892
